Organism: Mus musculus
Source: Gene Ontology annotations
Aspect: biological process
Evidence codes: IGI genetic interaction; IMP mutant phenotype

Genes annotated directly (3):
- Igf1r (insulin-like growth factor I receptor): involved in, IGI with Insr PMID:23300479
- Insr (insulin receptor): involved in, IGI with Igf1r PMID:23300479
- Lfng (LFNG O-fucosylpeptide 3-beta-N-acetylglucosaminyltransferase): acts upstream of or within, IMP PMID:15659488

Further genes annotated to more specific terms (30):
- Camk2b (calcium/calmodulin-dependent protein kinase II, beta)
- Cdc25a
- Cdc25b
- Cdc25c
- Dazl (deleted in azoospermia-like)
- Dmrt1 (doublesex and mab-3 related transcription factor 1)
- Eif4g3 (eukaryotic translation initiation factor 4 gamma, 3)
- Fbxo5 (F-box protein 5)
- Gja1 (gap junction protein, alpha 1)
- Mapk15 (mitogen-activated protein kinase 15)
- Meioc (meiosis specific with coiled-coil domain)
- Meiosin (meiosis initiator)
- Msx1 (msh homeobox 1)
- Msx2 (msh homeobox 2)
- Npm2 (nucleophosmin/nucleoplasmin 2)
- Npr2 (natriuretic peptide receptor 2)
- Ooep (oocyte expressed protein)
- Ovol1 (ovo like zinc finger 1)
- Piwil2 (piwi-like RNA-mediated gene silencing 2)
- Plcb1 (phospholipase C, beta 1)
- Prdm9 (PR domain containing 9)
- Rad51ap1 (RAD51 associated protein 1)
- Rbm46 (RNA binding motif protein 46)
- Redic1 (regulator of DNA class I crossover intermediates 1)
- Sirt2 (sirtuin 2)
- Stra8 (stimulated by retinoic acid gene 8)
- Ube2b (ubiquitin-conjugating enzyme E2B)
- Wnt4 (WNT family member 4)
- Wnt5a (WNT family member 5A)
- Ythdc2 (YTH domain containing 2)

GO term: positive regulation of meiotic cell cycle
Any process that activates or increases the frequency, rate or extent of progression through the meiotic cell cycle.
Identifier: GO:0051446
Synonyms: positive regulation of meiotic cell cycle progression; positive regulation of progression through meiotic cell cycle; up regulation of progression through meiotic cell cycle; up-regulation of progression through meiotic cell cycle; upregulation of progression through meiotic cell cycle
Parent terms: is a positive regulation of cell cycle; is a regulation of meiotic cell cycle; is a positive regulation of reproductive process
Regulates: positively regulates meiotic cell cycle
Child terms with annotated genes: positive regulation of meiotic nuclear division (22); cell cycle switching, mitotic to meiotic cell cycle (4); positive regulation of meiotic cell cycle phase transition (4)
